Caspase 6 messenger RNA (CASP6 mRNA)
Therapeutic Target Database, literature-reported target

Gene: CASP6
Synonyms: MCH2 (mRNA); Caspase-6 subunit p18 (mRNA); Caspase-6 subunit p11 (mRNA); CASP-6 (mRNA); Apoptotic protease Mch-2 (mRNA)
Class: mRNA target
EC number: EC 3.4.22.59
Function: Cleaves poly(ADP-ribose) polymerase in vitro, as well as lamins. Overexpression promotes programmed cell death. Involved in the activation cascade of caspases responsible for apoptosis execution.

Drugs by highest clinical status
Investigative: ISIS 134602; ISIS 134583; ISIS 134566; ISIS 134524; ISIS 134532; Ac-VEID-CHO (inhibitor); ISIS 134609; ISIS 134608; ISIS 134499; ISIS 134528; ISIS 134604; ISIS 134603; ISIS 134564; ISIS 134606; ISIS 134605; ISIS 134565; ISIS 134607; ISIS 134601; ISIS 134563; Isoquinoline-1,3,4(2H)-trione (inhibitor)
